protein folding in endoplasmic reticulum (GO:0034975)
Drosophila melanogaster, FlyEnrichr library GO Biological Process GeneRIF Predicted zscore

Set type: genes predicted for the term from their co-expression with genes already linked to it

Genes (41):
AGO2, AlaRS, Brf, BubR1, CaBP1, Cap-D2, cmet, cnk, Cul4, Cyfip, Dark, Dcr-1, dos, Dp1, emb, gammaCOP, Ge-1, Hem, Klp61F, kto, Map205, mei-41, mst, ncd, nesd,
Nup154, pav, pds5, Pi3K92E, rod, scra, Sec6, SMC1, Spc105R, Src42A, sti, Sym, tefu, trr, Vang, vimar
